Organism: Dictyostelium discoideum
Source: Gene Ontology annotations
Aspect: cellular component
Evidence codes: IBA biological aspect of ancestor; IEA electronic annotation; ISS sequence or structural similarity

Genes annotated directly (8):
- anapc1 (anaphase promoting complex subunit 1): part of, IEA; ISS; IBA
- anapc11 (anaphase promoting complex subunit 11): part of, IEA; ISS; IBA
- anapc2 (anaphase promoting complex subunit 2): part of, ISS; IBA
- anapc3 (anaphase promoting complex subunit 3): part of, IBA
- anapc5 (anaphase promoting complex subunit 5): part of, IEA; ISS; IBA
- anapc6 (TPR repeat-containing protein): part of, ISS; IBA
- cdc20 (WD40 repeat-containing protein): part of, IBA
- cdh1 (WD40 repeat-containing protein): part of, IBA

Genes annotated directly: part of, IEA; IBA (5):
- anapc10 (anaphase promoting complex subunit 10)
- anapc4 (anaphase promoting complex subunit 4)
- anapc8 (anaphase promoting complex subunit 8)
- cdc26 (subunit of anaphase promoting complex)
- DDB_G0278049 (hypothetical protein)

GO term: anaphase-promoting complex
A ubiquitin ligase complex that degrades mitotic cyclins and anaphase inhibitory protein, thereby triggering sister chromatid separation and exit from mitosis. Substrate recognition by APC occurs through degradation signals, the most common of which is termed the Dbox degradation motif, originally discovered in cyclin B.
Identifier: GO:0005680
Synonyms: anaphase promoting complex; cyclosome
Parent terms: is a nuclear ubiquitin ligase complex; is a cullin-RING ubiquitin ligase complex
